Organism: Gallus gallus
Source: Gene Ontology annotations
Aspect: cellular component
Evidence codes: IEA electronic annotation; ISS sequence or structural similarity

Genes annotated directly (1):
- SYK (spleen associated tyrosine kinase): located in, ISS

Genes annotated directly: located in, IEA (4):
UNC93B1, SYT11, SLC9A9, APPL2

Further genes annotated to more specific terms (1):
RAB31

GO term: early phagosome
A membrane-bounded intracellular vesicle as initially formed upon the ingestion of particulate material by phagocytosis.
Identifier: GO:0032009
Synonyms: early phagocytic vesicle
Parent terms: is a phagocytic vesicle
Child terms with annotated genes: early phagosome membrane (2)
